# protein folding chaperone

Organism: Bos taurus
Source: Gene Ontology annotations
Aspect: molecular function
Evidence codes: IBA biological aspect of ancestor; IEA electronic annotation; ISS sequence or structural similarity

Binding to a protein or a protein-containing complex to assist the protein folding process.

Genes annotated directly (7):
- CCDC47 (coiled-coil domain containing 47): contributes to, IBA | enables, ISS; IEA
- CDC123 (cell division cycle 123): enables, ISS; IBA
- HSPB1 (heat shock protein family B (small) member 1): enables, ISS; IEA
- PDCL3 (phosducin like 3): enables, IEA; IBA
- RIC8A (RIC8 guanine nucleotide exchange factor A): enables, IEA; ISS; IBA
- WDR83OS (WD repeat domain 83 opposite strand): enables, IEA; ISS; IBA
- ZPR1 (ZPR1 zinc finger): enables, ISS

Genes annotated directly: enables, IEA (29):
- CCT7 (chaperonin containing TCP1 subunit 7)
- COX14 (cytochrome c oxidase assembly factor COX14)
- CCT3 (chaperonin containing TCP1 subunit 3)
- PFDN2 (prefoldin subunit 2)
- DNAJB1 (DnaJ heat shock protein family (Hsp40) member B1)
- PDIA3 (protein disulfide isomerase family A member 3)
- CCT2 (chaperonin containing TCP1 subunit 2)
- ZMYND10 (zinc finger MYND-type containing 10)
- CD74 (CD74 molecule)
- MESD (mesoderm development LRP chaperone)
- DNAJB11 (DnaJ heat shock protein family (Hsp40) member B11)
- CCT5 (chaperonin containing TCP1 subunit 5)
- HSPB6 (heat shock protein family B (small) member 6)
- CCT6A (chaperonin containing TCP1 subunit 6A)
- TAPBP (TAP binding protein)
- HYPK (huntingtin interacting protein K)
- TCP1 (t-complex 1)
- ATPAF2 (ATP synthase mitochondrial F1 complex assembly factor 2)
- CCT4 (chaperonin containing TCP1 subunit 4)
- RIC8B (RIC8 guanine nucleotide exchange factor B)
- HSP90B1 (heat shock protein 90 beta family member 1)
- CALR3 (calreticulin 3)
- A0A3Q1MBC6
- COA3 (cytochrome c oxidase assembly factor 3)
- HSPE1 (heat shock protein family E (Hsp10) member 1)
- A0ABI0NMT7
- CCT6B (chaperonin containing TCP1 subunit 6B)
- SERPINH1 (serpin family H member 1)
- CLGN (calmegin)

Genes annotated directly: enables, IBA; IEA (4):
FKBP8, DNAJB8, HSPA5, COX19

Genes annotated directly: enables, IBA (15):
HSPA13, HSPA1A, PBDC1, HSPA2, HSPA8, HSPA6, PET100, HSPA14, HSPA1L, RIC3, PSMD9, HSPA9, PFDN1, LYRM7, DNAJB6

Further genes annotated to more specific terms (13):
- A0A3Q1LTQ4
- CCT8 (chaperonin containing TCP1 subunit 8)
- CLPX (caseinolytic mitochondrial matrix peptidase chaperone subunit X)
- DNAJA3 (DnaJ heat shock protein family (Hsp40) member A3)
- F1MY24
- G3N2V5
- G3X861
- HSP90AA1 (heat shock protein 90 alpha family class A member 1)
- HSP90AB1 (heat shock protein 90 alpha family class B member 1)
- HSPD1 (heat shock protein family D (Hsp60) member 1)
- LONP1 (lon peptidase 1, mitochondrial)
- TOR1A (torsin family 1 member A)
- TRAP1 (TNF receptor associated protein 1)

Identifier: GO:0044183
Synonyms: protein binding involved in protein folding
Parent terms: is a molecular_function
Child terms with annotated genes: ATP-dependent protein folding chaperone (22)
